Gene set: GOBP_REGULATION_OF_TYROSINE_PHOSPHORYLATION_OF_STAT_PROTEIN
Species: Homo sapiens
Database: MSigDB 2026.2.Hs, GO biological process
Description: regulation of tyrosine phosphorylation of STAT protein
Exact source: GO:0042509

Members (35):
ARL2BP CNOT7 CNTF CSF1R CTF1 ERBB4 FGFR3 FLT3 HES1 IFNG IFNL1 IL10 IL10RA IL10RB IL12A IL13 IL13RA1 IL18 IL20 IL21 IL2RG IL31RA IL4 IL4R IL7
IL7R JAK2 KIT OSM PARP14 PARP9 PIBF1 PTPN2 TNFRSF18 TNFSF18
